microRNA set: Prkacb
Species: Mus musculus
Database: miEAA, miRTarBase mature

microRNAs (5):
- mmu-miR-133a-3p
- mmu-miR-3097-3p
- mmu-miR-335-3p
- mmu-miR-669g
- mmu-miR-717
